GO term: positive regulation of lipid metabolic process
Species: Gallus gallus
Database: Gene Ontology annotations
Description: Any process that activates or increases the frequency, rate or extent of the chemical reactions and pathways involving lipids.
Identifier: GO:0045834
Synonyms: positive regulation of lipid metabolism; up regulation of lipid metabolic process; up-regulation of lipid metabolic process; upregulation of lipid metabolic process
Parent terms: is a positive regulation of metabolic process; is a regulation of lipid metabolic process
Regulates: positively regulates lipid metabolic process
Child terms with annotated genes: positive regulation of fatty acid metabolic process (17); positive regulation of steroid metabolic process (17); positive regulation of lipid biosynthetic process (41); positive regulation of lipid catabolic process (14); positive regulation of triglyceride metabolic process (8); positive regulation of phospholipid metabolic process (8)
Aspect: biological process
Evidence codes: IEA electronic annotation; ISS sequence or structural similarity

Genes annotated directly (1):
- DISP3 (dispatched RND transporter family member 3): involved in, IEA; ISS

Further genes annotated to more specific terms (55):
ANGPTL3, ENPP7, DAGLB, SPATA18, ABCG4, MLXIPL, MLYCD, ABCG1, PPARA, FGF1, SREBF1, PLCH2, LPGAT1, MC2R, SLC45A3, SRSF1, FSHB, ABHD4, PCK1, TWIST1, MTOR, SIRT4, ELOVL5, LOC107051846, SREBF2,
DGKH, MAPK3, ACSL3, CHP1, PITPNM2, PAQR3, BMP6, SCAP, INFG, PPARG, ADIPOR1, SIRT2, MBTPS2, NR1H3, FAM120C, KAT2B, SCARB1, SCT, PITPNM1, LOC101750560, CD74, APOA1, A0A8V0YJ50, ABCD2, PNPLA3,
NR1D1, GNAI1, APOA5, APOA4, STAR
